Glucagon-like Peptide-1 (GLP1) regulates insulin secretion
Homo sapiens, Harmonizome dataset Reactome Pathways 2014

Link: http://www.reactome.org/PathwayBrowser/#/R-HSA-381676
Set type: pathway

Genes (42):
- ADCY5 (adenylate cyclase 5)
- ADCY6 (adenylate cyclase 6)
- ADCY8 (adenylate cyclase 8)
- AKAP5 (A-kinase anchoring protein 5)
- GCG (glucagon)
- GLP1R (glucagon like peptide 1 receptor)
- GNAS (GNAS complex locus)
- GNB1 (G protein subunit beta 1)
- GNB2 (G protein subunit beta 2)
- GNB3 (G protein subunit beta 3)
- GNB4 (G protein subunit beta 4)
- GNB5 (G protein subunit beta 5)
- GNG10 (G protein subunit gamma 10)
- GNG11 (G protein subunit gamma 11)
- GNG12 (G protein subunit gamma 12)
- GNG13 (G protein subunit gamma 13)
- GNG2 (G protein subunit gamma 2)
- GNG3 (G protein subunit gamma 3)
- GNG4 (G protein subunit gamma 4)
- GNG5 (G protein subunit gamma 5)
- GNG7 (G protein subunit gamma 7)
- GNG8 (G protein subunit gamma 8)
- GNGT1 (G protein subunit gamma transducin 1)
- GNGT2 (G protein subunit gamma transducin 2)
- IQGAP1 (IQ motif containing GTPase activating protein 1)
- ITPR1 (inositol 1,4,5-trisphosphate receptor type 1)
- ITPR2 (inositol 1,4,5-trisphosphate receptor type 2)
- ITPR3 (inositol 1,4,5-trisphosphate receptor type 3)
- KCNB1 (potassium voltage-gated channel subfamily B member 1)
- KCNC2 (potassium voltage-gated channel subfamily C member 2)
- KCNG2 (potassium voltage-gated channel modifier subfamily G member 2)
- KCNS3 (potassium voltage-gated channel modifier subfamily S member 3)
- PRKACA (protein kinase cAMP-activated catalytic subunit alpha)
- PRKACB (protein kinase cAMP-activated catalytic subunit beta)
- PRKACG (protein kinase cAMP-activated catalytic subunit gamma)
- PRKAR1A (protein kinase cAMP-dependent type I regulatory subunit alpha)
- PRKAR1B (protein kinase cAMP-dependent type I regulatory subunit beta)
- PRKAR2A (protein kinase cAMP-dependent type II regulatory subunit alpha)
- PRKAR2B (protein kinase cAMP-dependent type II regulatory subunit beta)
- RAP1A (RAP1A, member of RAS oncogene family)
- RAPGEF3 (Rap guanine nucleotide exchange factor 3)
- RAPGEF4 (Rap guanine nucleotide exchange factor 4)
